# SKOR1 (SKI family transcriptional corepressor 1)

Organism: Homo sapiens
Source: ChEA3 tissue library, innate immunity
Content: genes co-expressed with the factor in samples of this tissue

Co-expressed genes (300):
NSG2, APLP1, SBK1, STMN2, NCAN, GNAO1, EFNB3, CRMP1, RGMB, NLGN3, NRXN2, MCF2L, MAPT, PDZD4, ST8SIA2, NDRG4, DPYSL5, SIX2, JPH4, TFAP2B, ADCYAP1, ATP1A3, LMTK3, KCNQ2, NREP,
REEP1, SNCAIP, AUTS2, CBLN1, SEZ6L, CCDC184, ZNF853, PODXL2, LMX1B, STMN3, RAB3A, DPYSL3, CASTOR3P, SOBP, EBF3, TUB, MEX3A, MLLT11, ZIC1, PRR36, GNG2, SCD5, KIF26B, POU4F1, FEZ1,
DNER, ATCAY, GRIK5, TUBB2B, SYT13, ACTL6B, POU3F3, CACNG4, LRRC4B, NKAIN1, KLHDC8A, B4GAT1, SERTAD4, CTNNA2, ISLR2, EBF2, NXPH4, CDK5R1, PKIA, SV2A, GPM6A, CHD5, NHLH2, CORO2B, MAP6,
TMEM35A, C11orf87, ADGRB2, NUDT11, SEPTIN3, APBA2, CD24, CACNG7, SLC22A17, RAB6B, SEMA6A, FAM171A1, MARCHF4, INA, ZNF423, NAP1L3, NOVA1, SALL2, ADGRL1, TUBB4A, CTXN1, PIP4K2B, GRIA1, B4GALNT4, MORN4,
CPE, ATAT1, NTM, KIF3C, TCAF1, SLC17A6, DCLK2, BRSK2, BOC, MAGED4B, PSD2, SNAP91, RGMA, SCHIP1, RCOR2, PTPRN2, ZIC4, FGF11, NMNAT2, SMIM10L2A, CLIP3, CACHD1, NRXN1, TCEAL2, ELAVL4,
KIAA1549L, IRX2, MAST1, NFIX, GPM6B, SCN3B, DPP10, RBFOX2, NFIB, ABAT, CHL1, MAPK10, KIAA0408, CALB2, OLFM1, STX1B, CADM4, SOX11, SLAIN1, UBE2QL1, FHL1, RGS8, DIRAS3, FIBIN, SHC3,
NPAS3, FABP7, SHROOM2, NYAP1, EN1, STMN4, TMEM59L, PAK3, DPYSL4, KIF5A, ABCA3, GDPD2, PCDHGB6, RBFOX1, GPC2, MAGED4, PALM, RFX4, CNIH2, PTPRD, ST6GAL2, TTYH1, NEO1, ROBO2, DDAH1,
MAPK8IP1, MDGA1, DOK4, PPP2R2B, VAT1L, HTATSF1, LHFPL4, RND2, PCSK1N, POU3F2, GDAP1L1, DCX, BEX1, PFN2, LLGL1, RP11-382A20.3, CNTFR, LRRN1, NDN, SYT11, MAGEF1, ARHGEF25, SOX1, ADGRB3, ELAVL2,
RALGPS1, TAGLN3, DBN1, GRIA4, B3GAT1, MEGF8, JAM2, SYT4, PHYHIPL, APC2, TMTC4, PIANP, NAPB, CTNND2, LDB2, NNAT, GNG3, USP22, SLC35F1, PNMA8A, MN1, MTURN, PHF21B, GALNT8, NEUROG2,
PJA1, CPLX2, CASK, SOX2, GRIA2, MAGI1, VANGL2, HSDL1, TUBB3, DLG2, PTN, SMOC1, L1CAM, IGDCC4, MYT1L, PIK3R3, PAK5, ARHGAP21, RUNX1T1, ADGRG1, GOLGA2P7, ADCY2, SOX12, GRIA3, TSPAN7,
SRCIN1, MAP9, ARHGAP35, TMEM132C, CLSTN1, POU3F4, MPP2, KLC1, PPFIA2, SOX4, AQP4, PLPPR4, BRSK1, SPARCL1, NFIA, AGAP1, KIF1A, RALYL, TMEM178A, ATP1A2, ELFN2, RAB3C, CSPG5, PCGF2, NEUROD6,
SRGAP3, ANK2, CDH2, NLGN4X, TRAM1L1, KIF21A, DAB2IP, NHLH1, KIAA1549, NEGR1, CACNA2D1, NAP1L2, CBX1, SNAP25, PAM, NGRN, PURG, WNK2, ABI2, CELF5, B3GALNT1, NADK2, FNBP1L, CRB2, CHGB
